MAPK12 (mitogen-activated protein kinase 12)
Homo sapiens, KEA3, prePPI library

Content: binding partners predicted by PrePPI

Interacting proteins (692):
AAK1, ABL1, ABTB1, ABTB2, ACTA1, ACVR1, ACVR1B, ACVRL1, AFG3L2, AGAP1, AGAP2, AGAP3, AGRN, AKT1, AKT2, AKT3, ALK, AMHR2, ANK1, ANKAR, ANKK1, ANKRD2, ANKRD24, ANKRD33, ANKRD34A,
ANKRD34C, ANKRD42, ANKRD53, ANKRD55, ANKRD65, ANKRD9, ANKS4B, ANKS6, AP2A1, AP2B1, APC, APOA1, APP, ARAF, ARF6, ARHGAP6, ARHGDIA, ARHGDIB, ARHGDIG, ARHGEF11, ARHGEF15, ARHGEF16, ARHGEF17, ARHGEF2, ARHGEF25,
ARHGEF26, ARHGEF28, ARHGEF37, ARHGEF38, ARRB1, ARRB2, ASB10, ASB12, ASB15, ASB16, ASPG, ASZ1, ATM, ATP6V1B1, ATP6V1B2, AURKA, AURKC, AXIN1, BARD1, BARX2, BCL2, BCL3, BCORL1, BCR, BIN1,
BIN3, BMP2, BMP4, BMP7, BMPR1B, BMX, BOC, BOP1, BRAF, BRCA1, BRSK1, BRSK2, BTG1, BTRC, BUB1, BUB1B, CABLES1, CABLES2, CACNA1H, CACNA1S, CACNG2, CALML3, CAMK1, CAMK1D, CAMK1G,
CAMK2A, CAMK2B, CAMKK1, CAMKK2, CAMKV, CASP3, CAV3, CCNA1, CCNA2, CCNB1, CCND1, CCND2, CCND3, CCNE1, CCNF, CCNG1, CCNG2, CCNK, CCNO, CCNP, CCNT1, CCNT2, CCNY, CDC14A, CDC14B,
CDC25B, CDC25C, CDC37, CDC42BPG, CDC45, CDC7, CDK1, CDK10, CDK12, CDK13, CDK14, CDK15, CDK16, CDK18, CDK2, CDK20, CDK3, CDK4, CDK5, CDK5R1, CDK5R2, CDK6, CDK7, CDK9, CDKL1,
CDKL2, CDKL4, CDKN1A, CDKN2A, CDKN2B, CDKN2C, CDKN2D, CDX1, CFL1, CHEK1, CHEK2, CHRNA1, CHUK, CILK1, CKS1B, CKS2, CLK1, CLK2, CLK4, CNTD1, COPS5, COQ8A, CREBBP, CRK, CRKL,
CSK, CSNK1D, CSNK1E, CSNK2A1, CSNK2A2, CSNK2A3, CSNK2B, CSRP2, CTNNB1, CUL1, CUL3, CUL4A, DAO, DAPK1, DAPK2, DAPK3, DCLK2, DDIT3, DGKZ, DLG1, DLG2, DLG3, DLG4, DMPK, DUSP1,
DUSP10, DUSP3, DUSP4, DUSP9, DVL1, DYRK1A, DYRK1B, DYRK2, DYRK3, DYRK4, DZANK1, E2F1, ECT2, EEF1A2, EEF1G, EEF2K, EGFR, EHMT2, EIF2AK3, EIF2AK4, EIF4E, EME1, EP300, EPHA10, EPHA2,
EPHA5, EPHA6, EPHA8, EPHB2, EPHB4, ERBB2, ERBB3, ERBIN, ERCC4, ERN1, ERN2, ESPN, ESPNL, ESR1, FEN1, FGD1, FGF2, FGF6, FGFR1, FGFR2, FGFR4, FLNB, FLT4, FNBP1L, FSD2,
FYN, FZR1, G3BP1, GADD45A, GAK, GAS2L1, GAS2L2, GCH1, GDI1, GNB1, GNB2, GNB3, GNB4, GNB5, GPANK1, GPD1L, GRB2, GRK1, GRK2, GRK4, GRK5, GRK6, GSC, GSK3A, GSK3B,
GTF2I, GUCY2D, H1-5, H2AX, H3-3A, H3C1, H3C13, HASPIN, HDAC1, HDAC2, HDAC3, HDAC4, HDAC5, HGS, HINFP, HIPK1, HIPK2, HIPK4, HMGB1, HNRNPA0, HOXD9, HSP90AA1, HSP90AB1, HSPA1L, HSPA4,
HTRA2, IBTK, IFRD1, IGFBP3, IKBKE, ILK, INSR, IQSEC2, IQSEC3, ITSN1, JAG1, JAK1, JAK2, JAK3, KALRN, KANK3, KAT5, KRAS, KRT19, KSR1, LATS1, LATS2, LEF1, LGALS1, LIMK1,
LIMK2, LMNA, LMTK1, LRRK1, LRRK2, LSM14B, LYN, MAD2L2, MADD, MAK, MAP2K1, MAP2K2, MAP2K3, MAP2K4, MAP2K5, MAP2K6, MAP2K7, MAP3K10, MAP3K11, MAP3K15, MAP3K19, MAP3K20, MAP3K3, MAP3K4, MAP3K5,
MAP3K6, MAP3K8, MAP4K2, MAPK1, MAPK10, MAPK11, MAPK12, MAPK13, MAPK14, MAPK15, MAPK3, MAPK4, MAPK6, MAPK7, MAPK8, MAPK8IP1, MAPK8IP3, MAPK9, MAPKAPK2, MAPKAPK3, MAPKAPK5, MAPT, MARK2, MARK4, MAST1,
MAST2, MAST3, MAST4, MBNL1, MBP, MDM2, MELK, MESP1, MIB1, MIB2, MINK1, MKNK1, MKNK2, MMS19, MNX1, MSX1, MTOR, MUSK, MYC, MYH11, MYH6, MYH7, MYL6B, MYLK, MYLK2,
MYLK3, MYLK4, MYO16, MYO3B, MYOD1, NEDD4, NEDD4L, NEK1, NEK10, NEK11, NEK2, NEK3, NEK4, NEK5, NEK6, NEK7, NEK8, NEK9, NEU2, NFKB1, NKX2-5, NKX2-6, NMRK2, NOS1, NOTCH1,
NOTCH2, NOTCH3, NOTCH4, NRBP1, NTRK1, NUCLEOLIN, NYAP1, OBSCN, OBSL1, OXSR1, PABPC1L, PABPC1L2A, PAK1, PAK2, PAK3, PAK4, PAK5, PAK6, PARP1, PARP11, PARP3, PARP4, PATJ, PAX7, PCNA,
PDCD6IP, PDGFRA, PDGFRB, PDPK1, PES1, PFAS, PHKG1, PHKG2, PHLDA3, PIM1, PIM2, PIM3, PITX1, PKD1, PKM, PKMYT1, PKN1, PKN2, PKN3, PLA2G6, PLEKHG2, PLEKHG4B, PLEKHG5, PLEKHH3, PLG,
PLK1, PLK2, PLK3, PLK4, PLS3, PML, PNCK, POLD1, POLE2, POLR2A, POMK, POU6F1, PPP1R12C, PPP1R16A, PPP1R27, PPP1R9B, PPP2CA, PPP2CB, PRKAA1, PRKAA2, PRKACA, PRKACB, PRKACG, PRKAR1B, PRKAR2A,
PRKCA, PRKCB, PRKCD, PRKCE, PRKCG, PRKCH, PRKCQ, PRKCZ, PRKD1, PRKD2, PRKD3, PRKG1, PRKG2, PRKX, PRP4K, PRSS1, PSKH1, PSKH2, PSMD2, PSMD4, PTK2B, PTK6, PTPN11, PTPN3, PTPN4,
PTPN5, PTPN7, PTPRO, PTPRR, RAB37, RAB4A, RAB4B, RAD1, RAD23A, RAD23B, RAD50, RAF1, RAP1A, RASA1, RASGRF1, RASSF1, RB1, RET, RFXANK, RGS3, RHOA, RND2, ROBO1, ROCK1, ROCK2,
ROR2, RPL17, RPL18A, RPL24, RPL27A, RPL9, RPS11, RPS17, RPS19, RPS23, RPS3, RPS6, RPS6KA1, RPS6KA2, RPS6KA4, RPS6KA5, RPS6KA6, RPS6KB1, RPS6KB2, RPS6KC1, RPS6KL1, RPS9, RRAS, RTKN, RUVBL2,
RXRA, SBK2, SCRIB, SCYL1, SDC1, SFN, SFPQ, SGK1, SH2B2, SH2D3A, SH2D3C, SH3BP5, SHC1, SHC2, SHC3, SHH, SHMT2, SIAH1, SIK1, SIPA1, SIRT1, SKIC2, SLX4, SMAD3, SMAD6,
SMAD7, SMARCA4, SMARCD3, SNTA1, SNTB1, SOCS1, SOCS3, SOX15, SOX2, SOX8, SOX9, SPEG, SQSTM1, SRC, SRF, SRPK1, SRPK3, SRSF5, SSRP1, STAT5A, STAT5B, STK11, STK17B, STK25, STK32C,
STK33, STK35, STK38, STK38L, STK39, STK40, SUMO1, TAB1, TAOK2, TARS1, TBX18, TBX3, TCEA1, TCEA2, TCEA3, TCF3, TCF7L2, TEAD4, TEK, TERF1, TERF2, TESK1, TFAP4, TGFBR1, TIAM1,
TIMM50, TLK1, TLK2, TNIK, TNK2, TNNI3K, TP53, TP53BP2, TP73, TRIB1, TRIB3, TRIM28, TRIO, TSC1, TSC2, TSSK1B, TSSK2, TSSK3, TSSK4, TSSK6, TTBK1, UACA, UBC, UHMK1, ULK1,
ULK3, USH1G, VAV1, VAV2, VAV3, VCP, VRK1, VRK3, WNK2, XPO1, XRCC6, YWHAB, YWHAE, YWHAQ, YWHAZ, ZEB2, ZFHX3
